Reflex, Corneal, Decreased
Homo sapiens, DisGeNET, curated associations

UMLS: C0151572
Class: Finding

Associated genes (5):
- ABAT (4-aminobutyrate aminotransferase): score 0.30; CTD; 1 papers
- CHRNB2 (cholinergic receptor nicotinic beta 2 subunit): score 0.30; CTD; 1 papers
- PMP22 (peripheral myelin protein 22): score 0.30; CTD; 1 papers
- ATXN7 (ataxin 7): score 0.30; CTD; 1 papers
- TTPA (alpha tocopherol transfer protein): score 0.30; CTD; 1 papers
